Childhood Myocerebrohepatopathy Spectrum
Rattus norvegicus, Rat Genome Database disease ontology annotations

Identifier: DOID:9002375
Parent terms: is a mitochondrial metabolism disease
Evidence codes: ISO sequence orthology

Genes annotated directly (1):
- Polg (DNA polymerase gamma, catalytic subunit): ISO from ClinVar PMID:12707443
